GO term: ribosome disassembly
Species: Caenorhabditis elegans
Database: Gene Ontology annotations
Description: The disaggregation of a ribosome into its constituent components; includes the dissociation of ribosomal subunits.
Identifier: GO:0032790
Parent terms: is a organelle disassembly
Child terms with annotated genes: rescue of stalled cytosolic ribosome (9)
Aspect: biological process
Evidence codes: IBA biological aspect of ancestor

Genes annotated directly (2):
- mrrf-1 (Ribosome-recycling factor, mitochondrial): involved in, IBA
- Y119D3B.14 (Tr-type G domain-containing protein): involved in, IBA

Further genes annotated to more specific terms (9):
- znf-598 (RING-type E3 ubiquitin transferase)
- rack-1 (Small ribosomal subunit protein RACK1)
- C13F10.5 (SAYSvFN domain-containing protein)
- hbs-1 (Tr-type G domain-containing protein)
- Y54E10A.11 (E3 ubiquitin-protein ligase listerin)
- trip-4 (TRIP4/RQT4 C2HC5-type zinc finger domain-containing protein)
- Y82E9BR.18 (Nuclear export mediator factor NEMF)
- Y53G8AR.5 (RING-type domain-containing protein)
- pelo-1 (Protein pelota homolog)
